Organism: Homo sapiens
Source: Probes & Drugs

Targets (4):
- JHE: biochemical pActivity 7.51
- CES2 (carboxylesterase 2): biochemical pActivity 8.16
- CES2C: biochemical pActivity 7.9
- FAAH (fatty acid amide hydrolase): biochemical pActivity 5.65

Compound: PD179093
